# 11108479-SuppTable1

Organism: Homo sapiens
Source: Harmonizome dataset GeneSigDB Published Gene Signatures
Set type: PubMedID
Association: gene-PubMedID associations by PubMedID of publication reporting gene signature
Measurement: association by data aggregation

Genes (82):
ACTA2, ARL6IP1, CALD1, CBX3, CCL14, CD14, CD46, CD47, CDH3, CFD, CKS2, CLNS1A, CSRP1, CXCL8, DARS1, DES, DNAJA1, EEF1B2, FBL, FLNA, FUCA1, FXYD1, G3BP1, GPD1L, GSN,
GTF3A, GUCA2B, GYPC, HMGA1, HMGB1, HNRNPA1, HSP90AA1, HSP90AB1, HSPD1, HSPE1, IMPDH2, ITGA6, ITGA7, KAT2A, KCNMB1, LBR, MARCKSL1, MGP, MT1G, MT1H, MYL9, NME1, NPM1, PCBD1, PCK1,
PPIF, PPP1R35, PSMC4, RBBP4, RNPS1, RPL19, RPL3, RPS19, RPS3, RPS8, RPSA, S100A11, S100P, SFPQ, SLC2A4, SNRPA1, SNRPB, SNRPE, SPARCL1, SRPK1, SRSF9, TPM2, TSPAN1, TSPAN31, TSPAN7,
TXN, TYMS, UBE2I, VIP, WDR77, WEE1, ZNG1A

Study: PMID:11108479
Link: http://genesigdb.org/genesigdb/signaturedetail.jsp?signatureId=11108479-SuppTable1
